Organism: Drosophila melanogaster
Source: Gene Ontology annotations
Aspect: biological process
Evidence codes: IEA electronic annotation

Genes annotated directly (1):
- Rab26 (Rab26): involved in, IEA

GO term: cell activation involved in immune response
A change in the morphology or behavior of a cell resulting from exposure to an activating factor such as a cellular or soluble ligand, leading to the initiation or perpetuation of an immune response.
Identifier: GO:0002263
Parent terms: is a cell activation; is a immune effector process; part of immune response
